# NK T cell activation

Organism: Macaca mulatta
Source: Gene Ontology annotations
Aspect: biological process
Evidence codes: IBA biological aspect of ancestor; IEA electronic annotation

The change in morphology and behavior of a mature or immature natural killer T cell resulting from exposure to a mitogen, cytokine, chemokine, cellular ligand, or an antigen for which it is specific.

Genes annotated directly (3):
- CLEC2A (C-type lectin domain family 2 member A): involved in, IBA
- CLEC2D (C-type lectin domain family 2 member D): involved in, IBA
- CLEC2B (C-type lectin domain family 2 member B): involved in, IBA; IEA

Genes annotated directly: involved in, IEA (5):
KLRF1 LCK BAG6 CD44 NCR3

Further genes annotated to more specific terms (1):
ELF4

Identifier: GO:0051132
Synonyms: natural killer T cell activation; natural T cell activation; NK T lymphocyte activation; NK T-cell activation; NK T-lymphocyte activation; NKT cell activation
Parent terms: is a alpha-beta T cell activation
Child terms with annotated genes: NK T cell proliferation (1)
